microRNA set: GO0061202 clathrin sculpted gamma aminobutyric acid transport vesicle membrane
Species: Homo sapiens
Database: miEAA, miRWalk GO mature

microRNAs (23):
hsa-miR-324-3p, hsa-miR-7-5p, hsa-miR-10a-5p, hsa-miR-149-5p, hsa-miR-26b-5p, hsa-miR-130b-5p, hsa-miR-31-5p, hsa-miR-320a-3p, hsa-miR-34a-5p, hsa-miR-877-5p, hsa-miR-335-5p, hsa-miR-93-3p, hsa-miR-16-5p, hsa-miR-15b-5p, hsa-miR-26a-5p, hsa-miR-23b-3p, hsa-miR-92a-3p, hsa-miR-25-3p, hsa-let-7b-5p, hsa-miR-148b-3p, hsa-miR-151a-5p, hsa-let-7e-5p, hsa-miR-615-3p
